# Neuron, Epithelium

Organism: Homo sapiens
Source: CellMarker 2.0
Tissue: Epithelium
Condition: normal

Marker genes (23):
- KCTD16 (potassium channel tetramerization domain containing 16): experiment (PMID 33406409)
- NEUROD6 (neuronal differentiation 6): experiment (PMID 33406409)
- VIP (vasoactive intestinal peptide): experiment (PMID 33406409)
- DLL3 (delta like canonical Notch ligand 3): experiment (PMID 33406409)
- SCGN (secretagogin, EF-hand calcium binding protein): experiment (PMID 33406409)
- NPY2R (neuropeptide Y receptor Y2): experiment (PMID 33406409)
- ONECUT2 (one cut homeobox 2): experiment (PMID 33406409)
- DGKG (diacylglycerol kinase gamma): experiment (PMID 33406409)
- CRABP1 (cellular retinoic acid binding protein 1): experiment (PMID 33406409)
- ELAVL4 (ELAV like RNA binding protein 4): experiment (PMID 33406409)
- TAC1 (tachykinin precursor 1): experiment (PMID 33406409)
- RAMP1 (receptor activity modifying protein 1): experiment (PMID 33406409)
- PENK (proenkephalin): experiment (PMID 33406409)
- CASZ1 (castor zinc finger 1): experiment (PMID 33406409)
- ETV1 (ETS variant transcription factor 1): experiment (PMID 33406409)
- NOS1 (nitric oxide synthase 1): experiment (PMID 33406409)
- DLL1 (delta like canonical Notch ligand 1): experiment (PMID 33406409)
- ADCYAP1 (adenylate cyclase activating polypeptide 1): experiment (PMID 33406409)
- HTR2B (5-hydroxytryptamine receptor 2B): experiment (PMID 33406409)
- GFRA2 (GDNF family receptor alpha 2): experiment (PMID 33406409)
- ACHE (acetylcholinesterase (Yt blood group)): experiment (PMID 33406409)
- SSTR2 (somatostatin receptor 2): experiment (PMID 33406409)
- SST (somatostatin): experiment (PMID 33406409)

Cell Ontology: CL:0000540
Papers: Spatiotemporal analysis of human intestinal development at single-cell resolution. Cell 2021 (PMID 33406409)
